brassinosteroid homeostasis
Arabidopsis thaliana, Gene Ontology annotations

Any process involved in the maintenance of an internal steady state of brassinosteroids within an organism or cell.

Identifier: GO:0010268
Parent terms: is a lipid homeostasis
Aspect: biological process
Evidence codes: IBA biological aspect of ancestor; IEP expression pattern; IMP mutant phenotype

Genes annotated directly (8):
- CPD (Cytochrome P450 superfamily protein): acts upstream of or within, IEP PMID:15908602 | involved in, IBA
- BAS1 (Cytochrome P450 superfamily protein): acts upstream of or within, IEP PMID:15908602 | involved in, IBA
- ROT3 (Cytochrome P450 superfamily protein): acts upstream of or within, IEP PMID:15908602 | involved in, IBA
- DET2 (3-oxo-5-alpha-steroid 4-dehydrogenase family protein): acts upstream of or within, IEP PMID:15908602
- BRI1 (Leucine-rich receptor-like protein kinase family protein): acts upstream of or within, IEP PMID:15908602
- AT5G47950 (HXXXD-type acyl-transferase family protein): acts upstream of or within, IMP PMID:29462426 | involved in, IBA
- BIA1 (HXXXD-type acyl-transferase family protein): involved in, IMP PMID:22544867; IMP PMID:22956280; IBA
- BR6OX1 (brassinosteroid-6-oxidase 1): acts upstream of or within, IEP PMID:15908602 | involved in, IBA

Genes annotated directly: involved in, IBA (20):
AT5G47980, AT3G30280, AT1G24420, CYP708A1, DWF4, CYP702A8, CYP702A3, BR6OX2, CYP702A5, AT1G73340, CYP90D1, CYP708A2, AT3G44970, AT5G23970, CYP87A2, CYP724A1, CYP702A6, AT3G26040, CYP702A2, AT4G15390
